Cell type: Photoreceptor cells
Species: Homo sapiens
Database: PanglaoDB
Organ: Eye
Germ layer: Ectoderm

Canonical markers (3):
- CRX (cone-rod homeobox)
- RCVRN (recoverin)
- RHO (rhodopsin)

Other markers (50):
- PRKCA (protein kinase C alpha)
- ADAMTS5 (ADAM metallopeptidase with thrombospondin type 1 motif 5)
- NRL (neural retina leucine zipper)
- PDE6G (phosphodiesterase 6G)
- ISL1 (ISL LIM homeobox 1)
- NEUROD4 (neuronal differentiation 4)
- NTNG1 (netrin G1)
- LRTM1 (leucine rich repeat transmembrane protein 1)
- CACNA2D3 (calcium voltage-gated channel auxiliary subunit alpha2delta 3)
- CHGA (chromogranin A)
- VSX2 (visual system homeobox 2)
- GPR179 (G protein-coupled receptor 179)
- PCBP3 (poly(rC) binding protein 3)
- OTX2 (orthodenticle homeobox 2)
- SYNE1 (spectrin repeat containing nuclear envelope protein 1)
- RNF152 (ring finger protein 152)
- KCNMA1 (potassium calcium-activated channel subfamily M alpha 1)
- SAG (S-antigen visual arrestin)
- GLS (glutaminase)
- VSTM2B (V-set and transmembrane domain containing 2B)
- RNPC3 (RNA binding region (RNP1, RRM) containing 3)
- HSPA12A (heat shock protein family A (Hsp70) member 12A)
- ROM1 (retinal outer segment membrane protein 1)
- PDC (phosducin)
- B3GALT2 (beta-1,3-galactosyltransferase 2)
- PROX1 (prospero homeobox 1)
- SEBOX (SEBOX homeobox)
- GABRG2 (gamma-aminobutyric acid type A receptor subunit gamma2)
- GRM6 (glutamate metabotropic receptor 6)
- GNG13 (G protein subunit gamma 13)
- CPLX3 (complexin 3)
- TRNP1 (TMF1 regulated nuclear protein 1)
- CNTN4 (contactin 4)
- CACNA2D4 (calcium voltage-gated channel auxiliary subunit alpha2delta 4)
- QPCT (glutaminyl-peptide cyclotransferase)
- FRMD3 (FERM domain containing 3)
- CNTNAP2 (contactin associated protein 2)
- RD3L (RD3 like)
- TPBG (trophoblast glycoprotein)
- STRIP2 (striatin interacting protein 2)
- CCDC136 (coiled-coil domain containing 136)
- NLK (nemo like kinase)
- NR2E3 (nuclear receptor subfamily 2 group E member 3)
- NDNF (neuron derived neurotrophic factor)
- GNB3 (G protein subunit beta 3)
- LIN7A (lin-7 cell polarity scaffold A)
- PCP2 (Purkinje cell protein 2)
- STX3 (syntaxin 3)
- CABP5 (calcium binding protein 5)
- GABRA1 (gamma-aminobutyric acid type A receptor subunit alpha1)
